Norovirus Hu/GII.4/NIHIC2.2/2010/USA NTPase (gene: POL)
Homo sapiens, Enrichr library Virus-Host PPI P-HIPSTer 2020

Set type: human proteins that interact, or are predicted to interact, with a virus or viral protein
Resource: http://phipster.org/

Genes (14):
- YWHAE (tyrosine 3-monooxygenase/tryptophan 5-monooxygenase activation protein epsilon)
- MCM7 (minichromosome maintenance complex component 7)
- PKM (pyruvate kinase M1/2)
- YWHAB (tyrosine 3-monooxygenase/tryptophan 5-monooxygenase activation protein beta)
- GRB2 (growth factor receptor bound protein 2)
- YWHAZ (tyrosine 3-monooxygenase/tryptophan 5-monooxygenase activation protein zeta)
- YWHAQ (tyrosine 3-monooxygenase/tryptophan 5-monooxygenase activation protein theta)
- TK1 (thymidine kinase 1)
- BRCA1 (BRCA1 DNA repair associated)
- STAT1 (signal transducer and activator of transcription 1)
- YWHAG (tyrosine 3-monooxygenase/tryptophan 5-monooxygenase activation protein gamma)
- YWHAH (tyrosine 3-monooxygenase/tryptophan 5-monooxygenase activation protein eta)
- VCP (valosin containing protein)
- SRC (SRC proto-oncogene, non-receptor tyrosine kinase)
